GO term: single-stranded RNA binding
Species: Drosophila melanogaster
Database: Gene Ontology annotations
Description: Binding to single-stranded RNA.
Identifier: GO:0003727
Synonyms: ssRNA binding
Parent terms: is a RNA binding
Child terms with annotated genes: poly-pyrimidine tract binding (11); poly-purine tract binding (12)
Aspect: molecular function
Evidence codes: IBA biological aspect of ancestor; IDA direct assay; ISS sequence or structural similarity; NAS non-traceable author statement

Genes annotated directly (11):
- AGO1 (Argonaute-1): enables, IDA PMID:30590701; IBA
- AGO2 (Argonaute 2): enables, IDA PMID:30590701; IBA
- CG31368 (uncharacterized protein): enables, ISS
- Dcr-1 (Dicer-1): enables, IDA PMID:21926993
- exu (exuperantia): enables, IDA PMID:27376588
- nxf2 (nuclear RNA export factor 2): enables, IDA PMID:31368590; IDA PMID:31384064
- Pep (Protein on ecdysone puffs): enables, IDA PMID:9722628
- PolG2 (DNA polymerase gamma subunit 2): enables, IDA PMID:11294646
- Rbp4 (RNA-binding protein 4): enables, IDA PMID:9111341
- Rbp6 (RNA-binding protein 6): enables, ISS
- Tdrd3 (Tudor domain containing 3): enables, IDA PMID:27582462

Genes annotated directly: enables, IBA (5):
- CNBP (CCHC-type zinc finger nucleic acid binding protein)
- CG12375 (uncharacterized protein)
- Zn72D (Zinc-finger protein at 72D)
- Rrp6 (Rrp6)
- CG11454 (uncharacterized protein)

Complexes and other annotated entities (6):
- TDRD3-TOP3B type IA topoisomerase complex: enables, IDA PMID:27582462
- Nuclear exosome: enables, NAS PMID:26389589
- DNA-directed RNA polymerase II complex: enables, NAS PMID:33274328
- Cytoplasmic exosome: enables, NAS PMID:26389589
- DNA-directed RNA polymerase III complex: enables, NAS PMID:33274328
- Panoramix-induced co-transcriptional silencing complex: enables, NAS PMID:33574069

Further genes annotated to more specific terms (20):
CG4612, Ddx1, elav, fne, Hrb27C, Hrb87F, Hrb98DE, larp, LS2, Nab2, pAbp, Pabp2, PAN3, shep, snf, Srp54, ssx, Sxl, U2af38, U2af50
